# positive regulation of macrophage differentiation (GO:0045651)

Organism: Rattus norvegicus
Source: miEAA, GO Annotations indirect mature

microRNAs (2):
- rno-miR-106b-5p
- rno-miR-93-5p
